WNK4 (Homo sapiens): relations recorded in curated interaction databases

WNK4 interacts with AKT1 (BioGRID) [PMID 20525693]; BCL6 (IntAct/BioGRID/HPRD) [PMID 16147992]; CLDN1 (HPRD) [PMID 15070779]; CLDN2 (HPRD) [PMID 15070779]; CLDN3 (HPRD) [PMID 15070779]; CLDN4 (HPRD) [PMID 15070779]; COPS5 (BioGRID) [PMID 34878901]; CUL3 (BioGRID) [PMID 23453970, 23576762, 34878901]; ESR2 (IntAct) [PMID 21182203]; HMGB1 (IntAct/BioGRID) [PMID 31694235]; HSP90AA1 (BioGRID) [PMID 22939624]; HSP90AB1 (IntAct) [PMID 22939624]; KLHL2 (BioGRID) [PMID 23838290, 24641320]; KLHL3 (IntAct/BioGRID) [PMID 23453970, 23576762, 23665031, 23838290, 23962426, 24641320 and 4 more]; MAEA (BioGRID) [PMID 33184430]; NEDD4L (BioGRID) [PMID 20525693]; OXSR1 (IntAct/BioGRID) [PMID 17721439, 35044719]; RMND5A (BioGRID) [PMID 33184430]; SFN (IntAct) [PMID 36931259]; SGK1 (BioGRID) [PMID 20525693]; SLC12A3 (HPRD) [PMID 12515852]; STK39 (BioGRID/HPRD) [PMID 14563843, 15930150]; WNK1 (BioGRID) [PMID 33184430]; YWHAE (IntAct) [PMID 36931259]; YWHAQ (BioGRID) [PMID 20618440].
WNK4 interacts with YWHAZ (IntAct) [PMID 20618440].
WNK4 is in a complex with CUL3 (CORUM) [PMID 23387299]; KLHL3 (CORUM) [PMID 23387299].